Organism: Homo sapiens
Source: miEAA, NPInter precursor

microRNAs (3):
hsa-mir-107 hsa-mir-320a hsa-mir-6838

microRNA set: ADORA2A-AS1
